Organism: Xenopus laevis
Source: Gene Ontology annotations
Aspect: biological process
Evidence codes: IEA electronic annotation

Genes annotated directly (1):
- alkbh1.L (alkB homolog 1, histone H2A dioxygenase L homeolog): acts upstream of or within, IEA

Further genes annotated to more specific terms (4):
kat7.L tet3.L tet3.S vps72.L

GO term: positive regulation of gene expression, epigenetic
An epigenetic process that increases gene expression at specific genomic regions through chromatin remodeling either by modifying higher order chromatin fiber structure, nucleosomal histones, or the cytosine DNA demethylation.
Identifier: GO:0141137
Synonyms: activation of gene expression, epigenetic; up regulation of gene expression, epigenetic; up-regulation of gene expression, epigenetic; upregulation of gene expression, epigenetic
Parent terms: is a positive regulation of gene expression; is a epigenetic regulation of gene expression
Child terms with annotated genes: transcription initiation-coupled chromatin remodeling (4)
